GO term: D-glucose transmembrane transport
Species: Saccharomyces cerevisiae S288C
Database: Gene Ontology annotations
Description: The process in which D-glucose is transported across a membrane.
Identifier: GO:1904659
Synonyms: glucose transmembrane transport
Parent terms: is a hexose transmembrane transport
Child terms with annotated genes: D-glucose import across plasma membrane (3)
Aspect: biological process
Evidence codes: IDA direct assay; IMP mutant phenotype

Genes annotated directly (7):
- HXT1 (hexose transporter HXT1): involved in, IMP PMID:2046678
- HXT2 (hexose transporter HXT2): involved in, IMP PMID:2233722
- HXT3 (hexose transporter HXT3): involved in, IDA PMID:12702270
- HXT5 (hexose transporter HXT5): involved in, IMP PMID:20854260
- HXT7 (hexose transporter HXT7): involved in, IDA PMID:12702270
- MTH1 (Mth1p): involved in, IMP PMID:10629208
- SNF3 (glucose sensor): involved in, IMP PMID:2046678

Further genes annotated to more specific terms (3):
- GLK1 (glucokinase)
- HXK1 (hexokinase 1)
- HXK2 (hexokinase 2)
